microRNA set: establishment of melanosome localization
Species: Homo sapiens
Database: miEAA, miRPathDB GO Biological process mature

microRNAs (1):
hsa-miR-376c-3p
